# KYSE450 OESOPHAGUS TenPx09

Organism: Homo sapiens
Source: Enrichr library CCLE Proteomics 2020
Set type: proteins with high abundance in a cell line or tissue by mass spectrometry
Resource: https://portals.broadinstitute.org/ccle

Genes (209):
TIGD5, ZBTB17, SRSF2, FHIT, HAUS8, LRRCC1, TNIP3, NCBP3, NXN, SWI5, ACTN3, BCAT1, SPRR1A, CDH12, CCT5, RSL24D1, LUC7L, CCL20, ARX, LLPH, NEURL4, HSPA1A, ZNF749, ZCCHC7, USP10,
NOB1, FANCF, CCT6A, GRPEL2, PNPT1, NOL12, THOC3, KLHL5, SRD5A1, PAX7, SYN1, ANKRD17, KPNA6, TENT4B, DEPDC7, DNTTIP2, CLDN2, ATXN10, ELAVL4, FAM186A, C1QBP, FSAF1, NAV2, H1-1, G3BP2,
CBS, CACYBP, DNAH2, JAG2, BAG2, EVC2, FIP1L1, PSIP1, MTAP, ZNF689, RIMS1, EIF3F, NPHP4, FZD8, MRPL46, CDC123, WT1, MIX23, UNC5C, PABPC4, SCO1, RET, CLTCL1, ZC3H3, TCOF1,
SLC4A11, GPATCH4, NAA50, SHROOM4, ZNF48, NACA4P, PA2G4, IFT54, LDHB, CKB, CCDC86, ADH7, CCT3, ZC3H12C, NOP16, NAALAD2, NDST2, NLE1, CCT2, SRSF5, PDP1, TRPM6, UGT2B4, PISD, MRRF,
CCDC106, TFCP2, MRPL41, OGFOD1, HSPH1, MTMR7, CHURC1-FNTB, TCP11L2, G3BP1, PNN, WWP1, RAD51D, IGHG3, NLGN1, ANK1, INO80B, DNAAF10, DAGLA, SMOC2, CPSF4, LUC7L3, SLC12A8, GPT2, RTCB, ZBTB45,
EEF2KMT, RBBP8, ELAVL2, MRM3, SLIRP, PAICS, PLCXD3, NOL8, CCT4, FGD5, ULK1, SNX18, RTTN, NOX5, NSA2, CLUH, PRMT3, HSPA6, UBE2H, XYLT1, CAPRIN1, COA8, RACK1, PAQR4, SDHAF3,
GAGE7, MPHOSPH10, ANKRD49, TRPC4AP, PSTPIP2, APPBP2, PSAT1, NPM1, CHORDC1, RFWD3, GLTPD2, SP8, TAF1B, KLHDC8B, PES1, KRT3, GBP6, NOP53, MMP13, MRPS22, ADM, MUCL3, PPARG, PSMD14, SART1,
SOX3, ADCY7, MPPED2, RAPGEF4, NOLC1, SLC3A2, SOX1, NUP98, SMYD1, ESPNL, ZC3HC1, GCLM, TCP1, MRPL18, GSPT1, RAB44, C6orf141, CWC25, CHCHD2, CHCHD6, NRG1, PPM1G, CMSS1, MAGEB1, GRSF1,
DNAJC7, KCTD8, MRPL38, KIF7, KATNB1, FAM110C, NFU1, C1D, PTPRZ1
